Organism: Homo sapiens
Source: Enrichr library Virus-Host PPI P-HIPSTer 2020
Set type: human proteins that interact, or are predicted to interact, with a virus or viral protein
Resource: http://phipster.org/

Genes (30):
- APP (amyloid beta precursor protein)
- C4BPA (complement component 4 binding protein alpha)
- CD101 (CD101 molecule)
- CD46 (CD46 molecule)
- CD55 (CD55 molecule (Cromer blood group))
- CD8A (CD8 subunit alpha)
- CSMD3 (CUB and Sushi multiple domains 3)
- CSNK2A1 (casein kinase 2 alpha 1)
- ELAVL1 (ELAV like RNA binding protein 1)
- EP300 (EP300 lysine acetyltransferase)
- FN1 (fibronectin 1)
- GRB2 (growth factor receptor bound protein 2)
- ICAM1 (intercellular adhesion molecule 1)
- IGSF3 (immunoglobulin superfamily member 3)
- LAMA2 (laminin subunit alpha 2)
- NPM1 (nucleophosmin 1)
- SELP (selectin P)
- SFN (stratifin)
- SRC (SRC proto-oncogene, non-receptor tyrosine kinase)
- STAT1 (signal transducer and activator of transcription 1)
- STAT3 (signal transducer and activator of transcription 3)
- SVEP1 (sushi, von Willebrand factor type A, EGF and pentraxin domain containing 1)
- TIMD4 (T cell immunoglobulin and mucin domain containing 4)
- VCAM1 (vascular cell adhesion molecule 1)
- YWHAB (tyrosine 3-monooxygenase/tryptophan 5-monooxygenase activation protein beta)
- YWHAE (tyrosine 3-monooxygenase/tryptophan 5-monooxygenase activation protein epsilon)
- YWHAG (tyrosine 3-monooxygenase/tryptophan 5-monooxygenase activation protein gamma)
- YWHAH (tyrosine 3-monooxygenase/tryptophan 5-monooxygenase activation protein eta)
- YWHAQ (tyrosine 3-monooxygenase/tryptophan 5-monooxygenase activation protein theta)
- YWHAZ (tyrosine 3-monooxygenase/tryptophan 5-monooxygenase activation protein zeta)

Set: Human rhinovirus B84 1B
